# negative regulation of toll-like receptor 5 signaling pathway

Organism: Sus scrofa
Source: Gene Ontology annotations
Aspect: biological process
Evidence codes: IEA electronic annotation

Any process that stops, prevents, or reduces the frequency, rate, or extent of toll-like receptor 5 signaling pathway.

Genes annotated directly (1):
- TNFAIP3 (TNF alpha induced protein 3): involved in, IEA

Identifier: GO:0034148
Synonyms: negative regulation of TLR5 signaling pathway; negative regulation of toll-like receptor 5 signalling pathway
Parent terms: is a negative regulation of immune system process; is a negative regulation of signal transduction; is a regulation of toll-like receptor 5 signaling pathway
Regulates: negatively regulates toll-like receptor 5 signaling pathway
